Organism: Saccharomyces cerevisiae S288C
Source: Gene Ontology annotations
Aspect: molecular function
Evidence codes: IDA direct assay; IMP mutant phenotype

Genes annotated directly (1):
- STE6 (ATP-binding cassette a-factor transporter STE6): enables, IDA PMID:11389139; IMP PMID:11389139; IDA PMID:8626301; IMP PMID:8626301

GO term: ABC-type peptide transporter activity
Catalysis of the reaction: ATP + H2O + peptide(in) = ADP + phosphate + peptide(out). Peptides exported include alpha-hemolysin, cyclolysin, colicin V and siderophores from Gram-negative bacteria, and bacteriocin, subtilin, competence factor and pediocin from Gram-positive bacteria.
Identifier: GO:0015440
Synonyms: peptide ABC transporter
Parent terms: is a ABC-type transporter activity; is a peptide transmembrane transporter activity
